Disease: Drug Hypersensitivity Syndrome
Species: Homo sapiens
Database: Comparative Toxicogenomics Database
Identifier: MESH:D063926

Marker or mechanism genes (11):
- C1QB (complement C1q B chain): PMID 34142820
- LPA (lipoprotein(a)): PMID 34142820
- C1QA (complement C1q A chain): PMID 34142820
- LRG1 (leucine rich alpha-2-glycoprotein 1): PMID 34142820
- ORM2 (orosomucoid 2): PMID 34142820
- CFHR1 (complement factor H related 1): PMID 34142820
- VWF (von Willebrand factor): PMID 34142820
- LBP (lipopolysaccharide binding protein): PMID 34142820
- CRP (C-reactive protein): PMID 34142820
- ORM1 (orosomucoid 1): PMID 34142820
- C1QC (complement C1q C chain): PMID 34142820
